# Leukemia_Camos06_22genes

Organism: Homo sapiens
Source: GeneSigDB
Tissue: Leukemia
Study organism: Human
Platform: affy_U133A
Source paper: PMID 16849538, Table1b1

Table 1b Genes with a significant differential expression
level (overexpressed and underexpressed) in MYST3-
CREBBP samples according to the low-density array
study (Anova test)

Genes (19):
SURF1, CCND2, PPARG, LGALS3, SATB1, AKR7A2, ITGA7, STAT5A, PRL, DDB2, DAP, FLT3, LMO2, IRAK1, WT1, STAT5B, ADAMTS2, CEBPA, GGA2
